Set: GOBP_REGULATION_OF_WNT_SIGNALING_PATHWAY_PLANAR_CELL_POLARITY_PATHWAY
Species: Homo sapiens
Database: MSigDB 2026.2.Hs, GO biological process
Description: regulation of Wnt signaling pathway, planar cell polarity pathway
Exact source: GO:2000095

Members (10):
PLEKHA4, NPHP3, SPEF1, DACT1, DKK1, RSPO3, NKD1, ZNRF3, DAB2, MLLT3
